# electron transport coupled proton transport

Organism: Bos taurus
Source: Gene Ontology annotations
Aspect: biological process
Evidence codes: IBA biological aspect of ancestor

The transport of protons against an electrochemical gradient, using energy from electron transport.

Genes annotated directly: involved in, IBA (4):
MT-ND5, ND4, ND5, NDUFS7

Identifier: GO:0015990
Parent terms: is a energy coupled proton transmembrane transport, against electrochemical gradient
